# Odontoma

Organism: Homo sapiens
Source: Human Phenotype Ontology gene annotations

The presence of an odontoma.

Genes with this phenotype in their diseases (2):
- APC (APC regulator of Wnt signaling pathway): familial adenomatous polyposis 1 (OMIM:175100); Familial adenomatous polyposis (ORPHA:733, occasional)
- FGF3 (fibroblast growth factor 3): Otodental syndrome (ORPHA:2791, occasional)

Identifier: HP:0011068
Parent terms: is a Hamartoma; is a Odontogenic neoplasm
